RP11 (pre-mRNA processing factor 31)
Homo sapiens, LncTarD

Positively regulated targets (2):
- MIR29A (microRNA 29a): Radiation-induced lung injury, sponge, cell injury(+); PMID 33117089
- ZEB1 (zinc finger E-box binding homeobox 1): Colorectal cancer, cell migration(+);cell invasion(+);epithelial to mesenchymal transition(+);cell metastasis(+); PMID 30979372
